Organism: Homo sapiens
Source: GenCC gene-disease validity submissions

Genes (2):
- ENG (endoglin): definitive (autosomal dominant, ClinGen) PMID:7894484 PMID:10348742; strong (autosomal dominant, Genomics England PanelApp); strong (autosomal dominant, Labcorp Genetics (formerly Invitae)) PMID:7894484 PMID:8162075; definitive (autosomal dominant, G2P) PMID:7894484
- GDF2 (growth differentiation factor 2): strong (autosomal dominant, Labcorp Genetics (formerly Invitae)) PMID:23972370 PMID:27081547

Shown not to apply (1):
- RASA1 (RAS p21 protein activator 1): no known disease relationship (autosomal dominant, Labcorp Genetics (formerly Invitae)) PMID:24268183

Disease: telangiectasia, hereditary hemorrhagic, type 1
Identifier: MONDO:0008535
